GO term: steryl-beta-glucosidase activity
Species: Sus scrofa
Database: Gene Ontology annotations
Description: Catalysis of the reaction: cholesteryl-beta-D-glucoside + H2O = D-glucose + cholesterol.
Identifier: GO:0050295
Synonyms: steryl-b-glucosidase activity
Parent terms: is a beta-glucosidase activity
Aspect: molecular function
Evidence codes: IEA electronic annotation; ISS sequence or structural similarity

Genes annotated directly (2):
- GBA1 (glucosylceramidase beta 1): enables, IEA; ISS
- GBA2 (glucosylceramidase beta 2): enables, IEA
